Organism: Homo sapiens
Source: Harmonizome dataset CCLE Cell Line Gene Expression Profiles
Set type: cell line
Association: gene-cell line associations by differential expression of gene across cell lines
Measurement: gene expression by microarray

High expression (216):
PROK1, BCL2L15, CABS1, C4orf36, USP6NL, SLC71A2, SUGCT, PDP1, CSN3, LOC100505811, CKMT2, BTG4, TMEM106B, LMBR1, IFRD1, PRSS33, ENDOD1, SOX30, KRT37, ODAM, IRS1, MKLN1, EXOC1, ANKRD1, CTNNAL1,
KRT38, C7orf33, PRR9, NUP205, NF1, LEMD1, FGF20, KRT71, ABHD12B, TCP11, KIZ, MYH7B, KRT23, UBE3C, DKK4, DIO3OS, LOC100505782, LRRC42, IL36R, CADPS, CLOCK, FASLG, DNMBP, AXIN2, PITX2,
TNNC1, ACTR3B, ZBED2, PPFIBP1, ASB4, PAM, KITLG, CNTD1, SLC6A20, DSG1, SLC2A1, CDK8, PDE4D, ROCK2, TES, CST1, KRTAP4-12, EPHB6, DUOX2, PTPRO, SMR3B, TRIM65, FMNL3, RAC1, RLBP1,
CNTN1, ABCA17P, GZMB, GSTM4, LGALSL, TJP1, PRAG1, CYB5B, COX6B2, PIWIL1, CCK, POGLUT3, ERVMER34-1, UTP20, TEAD1, SLMAP, PPP1R36, GLCE, PTPRR, ABCB1, KRT12, KLHL35, GPSM2, FGF3, CAPN14,
BCLAF3, CCR9, KBTBD12, OXR1, IL1RAPL1, CLCN5, FDCSP, LINC00173, KRT20, UBXN10, KCNV1, PLXDC1, SUN1, LHX6, SPINK6, TMEM245, WASL, B3GALNT2, UPK3A, ARHGAP18, HERPUD2, PPP2R1B, SNX13, HPGD, RGS9,
ABLIM1, ADAP1, SIK2, ADRA2C, IL10, PIK3C2A, S100A5, FAT1, CRYZ, NUDT4, CSMD3, LINC01558, HOXB8, BMP4, BEST4, LRIF1, FPR3, SLC2A3, PHLDA1, CABP1, C3orf52, HS2ST1, ST7-AS1, NR1D2, CDKN1C,
GLS2, TCAM1P, FOXJ2, DUS4L, TFR2, KDM7A, OXGR1, CCL1, PSG11, SKAP1, CATSPERZ, PRKAR1B, PTGDS, NAT16, SH3RF1, POR, LOC100507507, WFS1, H19, ALPK3, ANKRD13C, NFAT5, PRSS21, TNFAIP1, TBC1D4,
TDO2, SCN5A, ECHDC3, ABTB1, ABHD11, FOXK1, KRTAP2-2, USH2A, RHBDD2, EXPH5, CHCHD3, EPS8L3, NOTUM, KRTAP3-1, CST4, PDE12, LCLAT1, HSD3B1, ZNF503-AS1, TSPAN5, OSBPL3, LRCH1, ATP6AP1L, TBX3, FASTKD4,
LARP4B, SLC16A1, PARD6B, C1orf105, CCNO, HOXB9, ARMC10, TMEM139, CCDC170, CBX3, RAB11A, PHLDB2, PTGS2, PTPN11, THSD4, CC2D1A

Low expression (542):
PRSS50, ZNF771, LY6H, PLSCR2, MOS, LOC100507513, TEX44, MEPE, AGER, FSTL4, AQP9, GIMAP6, ZNF527, UNK, SUPT4H1, KNG1, MYBPC1, KLC4, GPBAR1, AMELY, SCN9A, OPCML, CNGA4, MAGEB2, DEFA5,
ARHGAP33, LOC145837, JPH4, PRPH, COL14A1, SDK2, CSDC2, PTGIS, WIPF3, GIMAP1, DMRT3, MASP1, EPCIP-AS1, MB, FLT4, HGFAC, FGF23, NFASC, ADAMTS19, PRRX2, PCDHA3, SHISA7, IHO1, TRAV12-1, SACK1C,
WHR1, GPSM3, CRH, IZUMO4, TMEM239, ECSCR, SCTR, LINC00052, LOC100507384, PRND, PCDHGC3, PGS1, ITIH4, ZNF865, CARTPT, ANGPTL7, IGHE, OR10H3, CRHR2, FMO6P, VWA5B1, PLCXD3, DEGS2, TNFRSF18, CASKIN1,
FES, SMG8, DISP3, KCNA4, CPNE4, XKR4, WDR86, MPPE1, SCGB2A1, OR5J2, MBD3L1, PAX7, CLEC3A, OBP2A, LSP1, SYNDIG1L, CLDN5, LOC100506354, CCDC160, USHBP1, H4C13, GPR132, KCNIP2, KLK4, RHOJ,
FBXO15, LAMA4, MS4A14, NEFL, CCL23, WNT9B, TMEM52B, HDC, DYNLT2, MYOZ1, CFAP157, B9D2, SH2D3C, PRG3, LOC100129935, ZNF480, SLA2, TRIM39, OLFM1, KCNMB1, CYP46A1, LBX1, CECR2, MEOX2, ZNRF4,
GYPA, MYO16, DRC5, HOXD12, TTC41P, ACSM1, CXCR6, CIB3, DPT, DSPP, CPXM2, LAMB4, CCT8L2, SLC5A2, TSPEAR, NCAM1, CLEC7A, TEKT5, TYR, MFAP4, CPS1-IT1, GIMAP8, GZMM, CLRN1, BPIFB2,
ZNF81, NEUROD4, LOC100499194, LYG2, NXPH3, DTNA, GLT1D1, MARCHF3, HPGDS, MRPS21, LOC339593, CPNE5, ARHGAP9, LOC100507277, WWC2-AS2, SCG3, SLC6A3, GNAO1, ENPP6, RING1, LOC100128361, FAM221B, SEC14L4, SPRN, GIPC3,
FAT3, IGLV3-1, TEX11, MAP6, DAPK2, TMEM95, SMCO1, INKA2, LPAR3, MRGPRX4, GLP2R, RIMS4, CABP4, GSC2, THRSP, GGA3, BRINP2, BOC, MCHR2, CWH43, TNS1, KHDC1L, CFAP74, PAX3, NKAIN4,
CEACAM3, SLC38A12, GBP5, C1QTNF4, NTRK3, SPMIP3, MAB21L3, CLDN20, ADAD2, CYTH4, TRAV39, LINC00028, RNF167, LINC00475, KCNE2, B3GNT6, NHLH2, LOC100130950, DLEC1, CPLANE2, CD33, ALPL, WDR88, VCF1, TBCC,
NNAT, PCDHB12, DRC1, GHRHR, CCDC167, ZNF419, PTGER1, PTGDR2, RHO, CUL7, CFAP65, SULT1E1, NIBAN3, KCNH3, FAM9C, C9orf50, MDH1B, FFAR1, BORCS6, ADAMTSL3, ZSCAN20, KSR1, HPX, IKZF1, LGI4,
MYO15A, EXOC3L4, HS6ST3, CSF3R, FOXR2, KLHL40, SLC14A2, LOC100506498, DNAJC5B, NPFF, RPL39L, MED31, LINC02078, NLRP8, DCAF12L2, PASD1, MEP1A, ZNF235, VSTM4, CYP4F11, OSM, AMELX, DLX5, VIPR2, SLC6A17,
SMCR5, MLN, MBL1P, CLNK, HYDIN, SMAD5-AS1, NAALADL2, C6orf89, CCDC116, SYN2, SLC1A7, BCL2L10, MGA, SEMA6C, LOC284788, ZNF26, PLIN1, TNP1, NRAP, KNCN, KCND3, PCDHGB6, MIR600HG, P2RY6, KCNS2,
SLC25A18, CSPG4, ZGLP1, NPY6RP, SNCB, PCDHGC4, SRRM4, PRPH2, CCL17, GFAP, DXO, WFIKKN1, DENND1C, AADACL2, LDLRAD4, CLCA2, NPR1, ESRRB, CD180, DOK5, LOC100505870, GRIA1, QRFPR, SPHK2, LOC100507630,
SPATS1, TMEM86B, ALG12, LOC284648, FAM131A, LOC100505774, CRP, CSNK1G2-AS1, SYNPO, LYNX1, SPEG, ZNF548, SACK1A, MYCN, EXD1, RXRB, PITX3, ITGA11, SHISAL1, PTRH2, SLC2A2, MAP1A, TEKTL1, CELA2B, FIGN,
MUC6, NAT9, FAM107A, SPON1, ZMYND10, PDCD1LG2, ACTN2, GNL1, PTH1R, SRF, CABLES1, LOC100506124, LOC100505841, ALAS2, SGSM2, LOC253573, ZNF541, KIF25, VN1R1, SLC22A7, NAT8B, CRMP1, CAMK1G, ADAMTS12, LMBRD1,
CRYBA4, ZNF875, NEU4, ZNF345, BRDT, PDGFRA, SIRPG, ROBO4, AVP, ANKS4B, CA5B, TRAV10, CFAP100, PANX2, CD300C, TFAP2B, ACSBG2, TJAP1, VPREB3, HTR2B, PLIN5, FOXC2, NKX3-1, RGR, DNAH17,
FABP7, DCHS2, ST3GAL3, CCDC197, GPR37L1, APLNR, CTCFL, KRTAP4-4, CSH2, ASB11, RNF212, GRM5, PTGIR, LSAMP, PCDHGA10, LCNL1, MARCHF1, PLIN4, ZNF490, B3GAT1, PTCH2, CBX2, BPIFB1, IGDCC3, INSYN1,
SLITRK2, LOC100505515, INSL4, SRRM5, BCHE, TBC1D10C, ARX, LOC728024, TIAM2, SIGLEC16, SEC14L3, FAM171A2, PLCH2, TDRP, FAM178B, HPCA, PEBP4, CAPN13, ZNF497, KIF2B, FPR1, WFDC9, FZD9, NPVF, INHA,
ARMH1, NOTCH3, NHEG1, SULT4A1, CD300LF, PECAM1, LMO1, SMCR8, NOXRED1, IL18BP, GPX5, SUN5, ERC2-IT1, LHX8, C11orf42, CLDN10, ZNF221, TMEM72-AS1, TYROBP, C1orf94, TTC36, RTBDN, ADCY2, A4GNT, EVC,
LRRC43, GRIK4, ADA2, KRT79, PCDHGB5, SPATA1, SAMSN1, TRPA1, LINC00184, ZPBP, ZFAT, UPB1, KCNK16, AA06, FRMD1, FOXB1, MUC16, P2RY8, LDHC, NLRP2, ACRV1, FANCD2OS, COIL, STH, MRTFA,
TAFA2, JRK, SLC6A19, CAMK2B, VPS52, CNPY3, RORB, SGPP2, GSC, DOLPP1, PDE1A, SOX6, INSL6, LINC00299, CFAP97D1, PLXNA4, LHFPL1, TSPAN32, MOV10L1, DYNC1I1, CDC20B, LRRC4B, LOC100506679, MMUT, LUZP2,
CTSW, ATF6B, LRRC74A, PAGE4, OMG, FAXDC2, NPAS3, SLC4A5, SLC43A2, CNN1, LPIN3, HPN, CLCNKB, GRIK5, LHFPL4, TCEA2, CPLX3

Set: CL11
Human lung adenocarcinoma cell line. (BRENDA Tissue and Enzyme Source Ontology, BTO_0003341)
